Myeloid cells, Heart
Homo sapiens, ScType database

Tissue: Heart

Expressed markers (15):
C1QC CD300LF CD86 CLEC5A CLEC7A CSTA FCN1 MMP9 MS4A6A P2RY13 PRTN3 SIGLEC1 SMIM35 TIMD4 XCR1
